# ciliary base (GO:0097546)

Organism: Homo sapiens
Source: miEAA, GO Annotations indirect mature

microRNAs (510):
hsa-miR-4654, hsa-miR-4797-5p, hsa-miR-5186, hsa-miR-7158-3p, hsa-miR-24-2-5p, hsa-miR-8054, hsa-miR-3187-3p, hsa-miR-4735-5p, hsa-miR-4779, hsa-miR-133b, hsa-miR-744-3p, hsa-miR-4464, hsa-miR-26a-1-3p, hsa-miR-6895-3p, hsa-miR-769-5p, hsa-miR-3672, hsa-miR-4694-5p, hsa-miR-4786-5p, hsa-miR-6769b-5p, hsa-miR-608, hsa-miR-329-3p, hsa-miR-6715a-3p, hsa-miR-331-3p, hsa-miR-4455, hsa-miR-4756-3p,
hsa-miR-766-3p, hsa-miR-26a-2-3p, hsa-miR-6825-5p, hsa-miR-342-5p, hsa-miR-214-5p, hsa-miR-6884-5p, hsa-miR-216b-5p, hsa-miR-603, hsa-miR-744-5p, hsa-miR-7156-3p, hsa-miR-3660, hsa-miR-302d-3p, hsa-miR-6832-5p, hsa-miR-3606-3p, hsa-miR-378a-5p, hsa-miR-3922-3p, hsa-miR-6852-5p, hsa-miR-545-3p, hsa-miR-548am-3p, hsa-miR-519b-3p, hsa-miR-6785-5p, hsa-miR-378g, hsa-miR-7851-3p, hsa-miR-6729-5p, hsa-miR-204-5p,
hsa-miR-1255b-5p, hsa-miR-3685, hsa-miR-6720-5p, hsa-miR-3154, hsa-miR-497-5p, hsa-miR-3190-3p, hsa-miR-1267, hsa-miR-6745, hsa-miR-203a-3p, hsa-miR-6086, hsa-miR-3622a-3p, hsa-miR-3927-3p, hsa-miR-6773-3p, hsa-miR-6892-3p, hsa-miR-8089, hsa-miR-4775, hsa-miR-548ae-3p, hsa-miR-3184-3p, hsa-miR-3692-3p, hsa-miR-6777-3p, hsa-miR-4643, hsa-miR-670-3p, hsa-miR-23b-3p, hsa-miR-4724-5p, hsa-miR-548x-3p,
hsa-miR-6779-5p, hsa-miR-6840-3p, hsa-miR-888-3p, hsa-miR-541-3p, hsa-miR-30e-5p, hsa-miR-6890-3p, hsa-miR-25-3p, hsa-miR-5196-5p, hsa-miR-19a-3p, hsa-miR-384, hsa-miR-539-5p, hsa-miR-4804-5p, hsa-miR-646, hsa-miR-223-5p, hsa-miR-378a-3p, hsa-miR-766-5p, hsa-miR-4666b, hsa-miR-6749-3p, hsa-miR-6717-5p, hsa-miR-5196-3p, hsa-miR-3119, hsa-miR-129-5p, hsa-miR-92a-3p, hsa-miR-6799-5p, hsa-miR-6516-5p,
hsa-miR-373-3p, hsa-miR-503-5p, hsa-miR-330-5p, hsa-miR-5787, hsa-miR-8073, hsa-miR-513a-5p, hsa-miR-4260, hsa-miR-519d-3p, hsa-miR-103a-3p, hsa-miR-6516-3p, hsa-miR-1301-3p, hsa-miR-4291, hsa-miR-449c-3p, hsa-miR-5690, hsa-let-7c-5p, hsa-miR-6870-3p, hsa-miR-3614-5p, hsa-miR-31-5p, hsa-miR-149-3p, hsa-miR-6833-5p, hsa-miR-221-5p, hsa-miR-197-3p, hsa-miR-134-5p, hsa-miR-451b, hsa-miR-616-5p,
hsa-miR-4252, hsa-miR-2053, hsa-miR-4496, hsa-miR-4781-3p, hsa-miR-3622b-3p, hsa-miR-6831-5p, hsa-miR-6508-3p, hsa-miR-769-3p, hsa-miR-4728-5p, hsa-miR-455-3p, hsa-miR-6843-3p, hsa-miR-4793-5p, hsa-miR-6819-5p, hsa-miR-6799-3p, hsa-miR-188-3p, hsa-miR-650, hsa-miR-4748, hsa-miR-4539, hsa-miR-4706, hsa-miR-655-5p, hsa-miR-3689b-3p, hsa-miR-4700-5p, hsa-miR-371a-5p, hsa-miR-205-3p, hsa-miR-519e-3p,
hsa-miR-302e, hsa-miR-4425, hsa-miR-6783-3p, hsa-miR-218-5p, hsa-miR-4696, hsa-miR-520c-3p, hsa-miR-4726-5p, hsa-miR-520b-3p, hsa-miR-548ar-3p, hsa-miR-487a-3p, hsa-miR-4769-5p, hsa-miR-6883-5p, hsa-miR-514b-3p, hsa-miR-548ah-3p, hsa-miR-324-3p, hsa-miR-4755-3p, hsa-miR-340-5p, hsa-miR-6764-5p, hsa-miR-7-5p, hsa-miR-548a-3p, hsa-miR-6769a-5p, hsa-miR-548k, hsa-miR-98-5p, hsa-miR-3176, hsa-miR-520f-3p,
hsa-miR-373-5p, hsa-miR-3117-5p, hsa-miR-3975, hsa-miR-17-3p, hsa-miR-377-5p, hsa-miR-1298-5p, hsa-miR-205-5p, hsa-let-7d-5p, hsa-miR-320e, hsa-miR-548n, hsa-miR-708-5p, hsa-miR-6742-3p, hsa-miR-15a-5p, hsa-miR-106a-5p, hsa-miR-548e-5p, hsa-miR-877-3p, hsa-miR-548g-5p, hsa-miR-181a-2-3p, hsa-miR-503-3p, hsa-miR-1827, hsa-miR-548az-5p, hsa-miR-4687-5p, hsa-miR-374a-3p, hsa-miR-519e-5p, hsa-miR-95-5p,
hsa-miR-5572, hsa-miR-6838-5p, hsa-miR-26b-5p, hsa-miR-150-5p, hsa-miR-24-3p, hsa-miR-6879-3p, hsa-miR-655-3p, hsa-miR-6514-3p, hsa-miR-30c-2-3p, hsa-miR-4660, hsa-miR-4310, hsa-miR-1264, hsa-miR-6793-3p, hsa-miR-3689c, hsa-miR-155-5p, hsa-miR-3170, hsa-miR-4789-3p, hsa-miR-93-5p, hsa-miR-4772-3p, hsa-miR-5087, hsa-miR-6131, hsa-let-7g-5p, hsa-miR-943, hsa-miR-2467-5p, hsa-miR-367-5p,
hsa-miR-4743-5p, hsa-miR-323a-3p, hsa-miR-508-5p, hsa-miR-3529-3p, hsa-miR-6848-3p, hsa-miR-4757-5p, hsa-miR-6747-5p, hsa-miR-6512-3p, hsa-miR-6815-3p, hsa-miR-551b-5p, hsa-miR-1304-5p, hsa-miR-15b-5p, hsa-miR-548aw, hsa-miR-4649-5p, hsa-miR-7856-5p, hsa-miR-6740-5p, hsa-miR-302c-3p, hsa-miR-124-3p, hsa-miR-6859-5p, hsa-miR-4302, hsa-miR-92a-2-5p, hsa-miR-4749-5p, hsa-miR-6737-5p, hsa-miR-6770-5p, hsa-let-7e-5p,
hsa-miR-580-5p, hsa-miR-3663-5p, hsa-miR-19b-3p, hsa-miR-30c-1-3p, hsa-miR-548c-3p, hsa-miR-3121-5p, hsa-miR-548aj-3p, hsa-miR-5589-5p, hsa-miR-1273h-5p, hsa-miR-6867-3p, hsa-miR-514a-3p, hsa-miR-4458, hsa-miR-1260b, hsa-miR-520d-3p, hsa-miR-654-5p, hsa-miR-548s, hsa-miR-3925-5p, hsa-miR-4503, hsa-miR-548aq-3p, hsa-miR-3927-5p, hsa-miR-16-5p, hsa-miR-30d-5p, hsa-miR-3941, hsa-miR-487b-3p, hsa-miR-1206,
hsa-miR-4752, hsa-miR-3914, hsa-miR-7977, hsa-miR-1255a, hsa-miR-4284, hsa-miR-8053, hsa-miR-192-5p, hsa-miR-588, hsa-miR-4469, hsa-miR-148b-3p, hsa-miR-3916, hsa-miR-6504-3p, hsa-miR-20b-5p, hsa-miR-3612, hsa-miR-411-5p, hsa-miR-363-5p, hsa-miR-7703, hsa-miR-129-2-3p, hsa-miR-6788-5p, hsa-miR-17-5p, hsa-miR-8055, hsa-miR-362-3p, hsa-miR-382-3p, hsa-miR-202-3p, hsa-miR-3942-3p,
hsa-miR-3919, hsa-miR-1915-3p, hsa-miR-4747-5p, hsa-miR-6505-5p, hsa-miR-1178-3p, hsa-miR-4524b-5p, hsa-miR-6849-3p, hsa-miR-6757-3p, hsa-miR-129-1-3p, hsa-miR-4526, hsa-miR-4524a-5p, hsa-miR-6878-3p, hsa-miR-143-3p, hsa-miR-5047, hsa-miR-4667-5p, hsa-miR-3613-3p, hsa-miR-214-3p, hsa-miR-6845-3p, hsa-miR-27a-3p, hsa-miR-4770, hsa-miR-6776-5p, hsa-miR-96-5p, hsa-miR-939-3p, hsa-miR-642a-5p, hsa-miR-30b-5p,
hsa-miR-3689a-3p, hsa-miR-1468-3p, hsa-miR-4651, hsa-miR-200c-3p, hsa-miR-548x-5p, hsa-miR-520e-3p, hsa-miR-3159, hsa-miR-4672, hsa-miR-637, hsa-miR-8064, hsa-miR-885-5p, hsa-miR-513c-3p, hsa-miR-6773-5p, hsa-miR-485-5p, hsa-miR-424-5p, hsa-miR-24-1-5p, hsa-miR-3124-3p, hsa-miR-324-5p, hsa-miR-622, hsa-miR-506-3p, hsa-miR-544b, hsa-miR-644a, hsa-miR-519d-5p, hsa-miR-6724-5p, hsa-miR-541-5p,
hsa-miR-6847-3p, hsa-miR-4500, hsa-miR-1304-3p, hsa-miR-184, hsa-miR-4423-5p, hsa-miR-4282, hsa-miR-3912-5p, hsa-miR-302a-3p, hsa-miR-6855-5p, hsa-miR-873-5p, hsa-miR-4701-5p, hsa-miR-3944-5p, hsa-let-7f-5p, hsa-miR-4537, hsa-miR-892a, hsa-miR-93-3p, hsa-miR-6765-5p, hsa-miR-372-5p, hsa-miR-6864-3p, hsa-let-7i-5p, hsa-miR-7162-3p, hsa-miR-6792-5p, hsa-miR-5693, hsa-miR-30c-5p, hsa-miR-590-3p,
hsa-miR-4685-3p, hsa-miR-548az-3p, hsa-miR-7157-5p, hsa-miR-1246, hsa-miR-6501-5p, hsa-miR-515-5p, hsa-miR-8087, hsa-miR-6088, hsa-miR-4674, hsa-miR-501-5p, hsa-miR-6788-3p, hsa-miR-3173-5p, hsa-miR-651-3p, hsa-miR-548f-5p, hsa-miR-4726-3p, hsa-miR-106b-5p, hsa-miR-92a-1-5p, hsa-miR-27b-3p, hsa-miR-1296-5p, hsa-miR-326, hsa-miR-532-3p, hsa-miR-30a-5p, hsa-miR-1-3p, hsa-miR-574-5p, hsa-miR-3179,
hsa-miR-4324, hsa-miR-302b-3p, hsa-miR-548av-5p, hsa-miR-6768-5p, hsa-miR-6812-5p, hsa-miR-548t-5p, hsa-miR-6719-3p, hsa-miR-8084, hsa-miR-4793-3p, hsa-miR-22-3p, hsa-miR-8068, hsa-miR-30b-3p, hsa-miR-4451, hsa-miR-6760-3p, hsa-miR-8069, hsa-miR-4289, hsa-miR-2392, hsa-miR-101-3p, hsa-miR-3658, hsa-miR-3136-5p, hsa-miR-450a-2-3p, hsa-miR-6867-5p, hsa-miR-5695, hsa-miR-3650, hsa-miR-143-5p,
hsa-miR-4664-5p, hsa-miR-887-5p, hsa-miR-372-3p, hsa-miR-517c-3p, hsa-miR-8086, hsa-miR-4437, hsa-miR-193a-5p, hsa-miR-513a-3p, hsa-miR-125b-5p, hsa-miR-466, hsa-miR-499a-5p, hsa-miR-133a-3p, hsa-miR-548f-3p, hsa-miR-4704-5p, hsa-miR-136-5p, hsa-miR-3125, hsa-miR-6780a-5p, hsa-miR-7113-3p, hsa-miR-548e-3p, hsa-miR-1306-5p, hsa-miR-365a-3p, hsa-miR-6871-5p, hsa-miR-5685, hsa-miR-6758-5p, hsa-miR-3188,
hsa-miR-2276-5p, hsa-miR-196b-5p, hsa-miR-8071, hsa-miR-548j-3p, hsa-miR-145-3p, hsa-let-7b-5p, hsa-miR-636, hsa-miR-3123, hsa-miR-6715b-3p, hsa-miR-33b-3p, hsa-miR-490-3p, hsa-miR-526b-3p, hsa-miR-1343-3p, hsa-miR-4640-5p, hsa-miR-4505, hsa-miR-195-5p, hsa-miR-371b-5p, hsa-miR-4639-3p, hsa-miR-6861-5p, hsa-miR-4432, hsa-miR-759, hsa-miR-4708-5p, hsa-miR-7106-5p, hsa-miR-3152-3p, hsa-miR-6499-3p,
hsa-miR-3978, hsa-miR-765, hsa-miR-4690-3p, hsa-miR-548a-5p, hsa-miR-3651, hsa-miR-4486, hsa-miR-519a-3p, hsa-miR-8485, hsa-miR-6077, hsa-miR-186-3p, hsa-miR-4666a-3p, hsa-miR-3065-5p, hsa-miR-4760-3p, hsa-miR-7155-5p, hsa-miR-548aj-5p, hsa-miR-2277-3p, hsa-let-7a-5p, hsa-miR-4435, hsa-miR-335-5p, hsa-miR-4439, hsa-miR-215-5p, hsa-miR-661, hsa-miR-6744-3p, hsa-miR-552-5p, hsa-miR-6856-5p,
hsa-miR-20a-5p, hsa-miR-6779-3p, hsa-miR-3149, hsa-miR-4287, hsa-miR-6811-3p, hsa-miR-3192-5p, hsa-miR-515-3p, hsa-miR-520a-3p, hsa-miR-7515, hsa-miR-3120-3p
